# response to oxygen levels

Organism: Canis lupus familiaris
Source: Gene Ontology annotations
Aspect: biological process
Evidence codes: IBA biological aspect of ancestor; IEA electronic annotation

Any process that results in a change in state or activity of a cell or an organism (in terms of movement, secretion, enzyme production, gene expression, etc.) as a result of a stimulus reflecting the presence, absence, or concentration of oxygen.

Genes annotated directly (4):
- A0A8I3PI79: involved in, IBA; IEA
- GUCY1A1 (guanylate cyclase 1 soluble subunit alpha 1): involved in, IBA; IEA
- GUCY1A2 (guanylate cyclase 1 soluble subunit alpha 2): involved in, IBA; IEA
- GUCY1B1 (guanylate cyclase 1 soluble subunit beta 1): involved in, IEA

Complexes and other annotated entities (1):
- familiaris (dog) miRNA (ENSCAFG00000057479.1): involved in, IEA

Further genes annotated to more specific terms (97):
- ACAA2 (acetyl-CoA acyltransferase 2)
- ADA (adenosine deaminase)
- ADO (2-aminoethanethiol dioxygenase)
- AJUBA (ajuba LIM protein)
- ALAS2 (5'-aminolevulinate synthase 2)
- ALKBH5 (alkB homolog 5, RNA demethylase)
- ANGPT4 (angiopoietin 4)
- AQP1 (aquaporin 1)
- ARNT (aryl hydrocarbon receptor nuclear translocator)
- ASCL2 (achaete-scute family bHLH transcription factor 2)
- ATF2 (activating transcription factor 2)
- ATP6AP1 (ATPase H+ transporting accessory protein 1)
- ATP6V0A2 (ATPase H+ transporting V0 subunit a2)
- ATP6V0D1 (ATPase H+ transporting V0 subunit d1)
- ATP6V1A (ATPase H+ transporting V1 subunit A)
- ATP6V1G1 (ATPase H+ transporting V1 subunit G1)
- BAD (BCL2 associated agonist of cell death)
- BBC3 (BCL2 binding component 3)
- BNIP3 (BCL2 interacting protein 3)
- CAV1 (caveolin 1)
- CBFA2T3 (CBFA2/RUNX1 partner transcriptional co-repressor 3)
- CHRNA4 (cholinergic receptor nicotinic alpha 4 subunit)
- CHRNB2 (cholinergic receptor nicotinic beta 2 subunit)
- CIAO3 (cytosolic iron-sulfur assembly component 3)
- CITED2 (Cbp/p300 interacting transactivator with Glu/Asp rich carboxy-terminal domain 2)
- CLDN3 (claudin 3)
- COXFA4L2 (cytochrome c oxidase hypoxia associated subunit FA4L2)
- DDIT4 (DNA damage inducible transcript 4)
- EGLN1 (egl-9 family hypoxia inducible factor 1)
- EGLN2 (egl-9 family hypoxia inducible factor 2)
- EGLN3 (egl-9 family hypoxia inducible factor 3)
- EGR1 (early growth response 1)
- EP300 (E1A binding protein p300)
- EPAS1 (endothelial PAS domain protein 1)
- FABP1 (fatty acid binding protein 1)
- FAM162A (family with sequence similarity 162 member A)
- FOXO1 (forkhead box O1)
- FUNDC1 (FUN14 domain containing 1)
- GATA6 (GATA binding protein 6)
- HIF1A (hypoxia inducible factor 1 subunit alpha)
- HIF3A (hypoxia inducible factor 3 subunit alpha)
- HMOX2 (heme oxygenase 2)
- HYOU1 (hypoxia up-regulated 1)
- ITPR2 (inositol 1,4,5-trisphosphate receptor type 2)
- KCNMA1 (potassium calcium-activated channel subfamily M alpha 1)
- LIMD1 (LIM domain containing 1)
- LMNA (lamin A/C)
- LONP1 (lon peptidase 1, mitochondrial)
- MDM4 (MDM4 regulator of p53)
- MMP2 (matrix metallopeptidase 2)
- MT-III (transcription initiation factor TFIID subunit 4)
- MTOR (mechanistic target of rapamycin kinase)
- MYOCD (myocardin)
- NDRG1 (N-myc downstream regulated 1)
- NDUFS2 (NADH:ubiquinone oxidoreductase core subunit S2)
- NFE2L2 (NFE2 like bZIP transcription factor 2)
- NGB (neuroglobin)
- NKX3-1 (NK3 homeobox 1)
- NOP53 (NOP53 ribosome biogenesis factor)
- NOS1 (nitric oxide synthase 1)
- NOTCH1 (notch receptor 1)
- NPPC (natriuretic peptide C)
- OPRD1 (opioid receptor delta 1)
- P4HB (prolyl 4-hydroxylase subunit beta)
- PDK1 (pyruvate dehydrogenase kinase 1)
- PDK3 (pyruvate dehydrogenase kinase 3)
- PGF (placental growth factor)
- PGK1 (phosphoglycerate kinase 1)
- PIN1 (peptidylprolyl cis/trans isomerase, NIMA-interacting 1)
- PINK1 (PTEN induced kinase 1)
- PLEKHN1 (pleckstrin homology domain containing N1)
- PLOD2 (procollagen-lysine,2-oxoglutarate 5-dioxygenase 2)
- PMAIP1 (phorbol-12-myristate-13-acetate-induced protein 1)
- PML (PML nuclear body scaffold)
- RGCC (regulator of cell cycle)
- RYR1 (ryanodine receptor 1)
- SFRP1 (secreted frizzled related protein 1)
- SLC8A3 (solute carrier family 8 member A3)
- SMAD4 (SMAD family member 4)
- SRF (serum response factor)
- TERT (telomerase reverse transcriptase)
- TGFB1 (transforming growth factor beta 1)
- TGFB2 (transforming growth factor beta 2)
- TGFB3 (transforming growth factor beta 3)
- TH (tyrosine hydroxylase)
- TM9SF4 (transmembrane 9 superfamily member 4)
- TRPC2 (transient receptor potential cation channel subfamily C member 2)
- TWIST1 (twist family bHLH transcription factor 1)
- UCP2 (uncoupling protein 2)
- USF1 (upstream transcription factor 1)
- VEGFA (vascular endothelial growth factor A)
- VEGFB (vascular endothelial growth factor B)
- VEGFC (vascular endothelial growth factor C)
- VEGFD (vascular endothelial growth factor D)
- VMA12 (vacuolar ATPase assembly factor VMA12)
- WTIP (WT1 interacting protein)
- ZFP36L1 (ZFP36 ring finger protein like 1)

Identifier: GO:0070482
Parent terms: is a response to abiotic stimulus
Child terms with annotated genes: detection of oxygen (1); response to decreased oxygen levels (88); response to increased oxygen levels (8); cellular response to oxygen levels (55)
